# regulation of superoxide anion generation

Organism: Homo sapiens
Source: Harmonizome dataset GO Biological Process Annotations 2025
Set type: biological process
Association: gene-biological process associations from curated gene annotations
Measurement: association by literature curation

Any process that modulates the frequency, rate or extent of enzymatic generation of superoxide by a cell. (Gene Ontology, GO_0032928)

Genes (17):
TGFB1, PRKCD, CSRP1, CLEC7A, AGXT, ITGAM, F2RL1, TYROBP, APP, SOD1, CD177, ITGB2, GSTP1, PRKCE, SYK, FPR2, MAPT

Link: http://amigo.geneontology.org/amigo/term/GO:0032928
